ZNF18 (zinc finger protein 18) (part 1 of 2)
Homo sapiens, TFLink, small- and large-scale evidence

Targets (4991):
A1BG AAAS AAMP AAR2 AARS1 AARS2 AARSD1 AASDH ABCA3 ABCB10 ABCB9 ABCC10 ABCC11 ABCD1 ABCE1 ABCF1 ABCF2 ABCG4 ABHD12 ABHD13 ABHD14A ABHD14A-ACY1 ABHD14B ABHD16A ABHD18
ABHD5 ABI2 ABITRAM ABL1 ABLIM1 ABLIM3 ABRAXAS2 ABT1 ACAD11 ACAD9 ACADS ACADSB ACAP1 ACAP3 ACAT1 ACBD3 ACBD4 ACBD5 ACBD6 ACCS ACHE ACKR2 ACOT7 ACOT8 ACOX1
ACP1 ACSS2 ACTA2 ACTB ACTG1 ACTN1 ACTN4 ACTR1A ACVR2A ACYP2 ADA ADAM10 ADAM15 ADAM17 ADAMTS1 ADAMTS19 ADAMTS3 ADAMTS6 ADAP1 ADAP2 ADAR ADARB1 ADAT1 ADAT2 ADCK2
ADCK5 ADCY3 ADCY6 ADD1 ADD3 ADGRB3 ADGRD1 ADGRF3 ADGRF4 ADGRG1 ADGRG3 ADGRG6 ADGRG7 ADISSP ADK ADNP ADORA2B ADPGK ADPRHL1 ADPRM ADPRS ADRA1D ADRM1 ADSL ADSS2
AEBP2 AFF1 AFF4 AFG2B AFG3L2 AGAP1 AGBL3 AGBL5 AGFG1 AGGF1 AGK AGL AGPAT3 AHCY AHI1 AHRR AHSA2P AIG1 AIMP2 AIRIM AJUBA AK3 AK6 AKAP1 AKAP10
AKAP19 AKAP9 AKR1A1 AKR1B15 AKR7A2 AKT2 AKT3 ALAD ALDH18A1 ALDH1A1 ALDH1A2 ALDH5A1 ALDH9A1 ALDOA ALG10 ALG10B ALG12 ALG13 ALG5 ALG6 ALKBH2 ALKBH3 ALKBH5 ALMS1 AMACR
AMBRA1 AMD1 AMER1 AMH AMHR2 AMOTL1 AMOTL2 AMPD3 AMZ2 ANAPC10 ANAPC13 ANAPC2 ANAPC5 ANG ANGEL1 ANGPTL6 ANKAR ANKFY1 ANKHD1 ANKIB1 ANKLE2 ANKRA2 ANKRD10 ANKRD11 ANKRD13B
ANKRD13C ANKRD13C-DT ANKRD13D ANKRD16 ANKRD17 ANKRD23 ANKRD36 ANKRD36B ANKRD39 ANKRD40 ANKRD46 ANKRD49 ANKRD50 ANKRD52 ANKRD54 ANKRD6 ANKRD66 ANKS1B ANKS6 ANKZF1 ANLN ANO10 ANO8 ANP32B ANP32E
ANTKMT ANTXR2 ANXA2 ANXA2R ANXA5 AOPEP AP1G1 AP1G2 AP1S2 AP2B1 AP3B1 AP3D1 AP3M1 AP3M2 AP3S1 AP3S2 AP4B1 AP4E1 AP5M1 AP5S1 APBA3 APBB1IP APBB3 APEH API5
APIP APLF APOBEC3A APOBEC3C APOBEC3D APOLD1 APOO APOOL APTX AQR ARAP3 ARF1 ARF3 ARF5 ARFGAP2 ARFGAP3 ARFIP2 ARFRP1 ARG2 ARGLU1 ARHGAP11A ARHGAP11B ARHGAP12 ARHGAP21 ARHGAP24
ARHGAP28 ARHGDIA ARHGDIG ARHGEF11 ARHGEF12 ARHGEF15 ARHGEF39 ARHGEF6 ARHGEF7 ARID1A ARID1B ARID2 ARID3B ARID5B ARIH1 ARL1 ARL14EP ARL17A ARL2BP ARL4A ARL6IP4 ARL6IP6 ARL8B ARMC1 ARMC12
ARMC5 ARMC7 ARMH3 ARPC1A ARPC3 ARPC4 ARPC4-TTLL3 ARPC5 ARPC5L ARPP19 ARRB1 ASAH2B ASB7 ASCC1 ASCC2 ASCC3 ASDURF ASF1B ASH2L ASIC1 ASNSD1 ASPH ASXL1 ASXL2 ASXL3
ATAD1 ATAD2 ATAD3A ATE1 ATF4 ATF6 ATF7 ATF7-NPFF ATF7IP ATF7IP2 ATG10 ATG12 ATG14 ATG16L1 ATG16L2 ATG2A ATG4A ATG4B ATG4C ATG9A ATL1 ATL2 ATL3 ATM ATN1
ATOX1 ATP11A ATP13A3 ATP13A4 ATP1B3 ATP2B4 ATP5F1A ATP5F1B ATP5F1C ATP5MC1 ATP5MC3 ATP5MF ATP5MF-PTCD1 ATP5MG ATP5MJ ATP5PB ATP5PF ATP6V0D1 ATP6V0E1 ATP6V1E2 ATP6V1G1 ATP6V1G2 ATP6V1G2-DDX39B ATP6V1H ATP7A
ATP8A1 ATPAF2 ATR ATRAID ATRX ATXN10 ATXN2 ATXN2L ATXN3 ATXN7 AUNIP AUP1 AURKAIP1 AVL9 AVPI1 AXDND1 AXL AZI2 AZIN1 B3GALNT2 B3GALT4 B3GALT6 B3GAT1 B3GNT2 B4GALT1
B4GALT2 B4GALT4 B4GALT6 B4GALT7 B4GAT1 BAG2 BAG3 BAG4 BAHCC1 BAIAP2 BANF1 BAP1 BAP18 BARX2 BATF2 BBIP1 BBLN BBOX1 BBS1 BBS12 BBS5 BCAP29 BCAP31 BCAR1 BCAR3
BCKDHB BCKDK BCL11A BCL11B BCL2L1 BCL2L11 BCL2L13 BCOR BEAN1 BECN1 BEND3 BHLHE40 BHLHE41 BICC1 BICD2 BICRA BICRAL BIRC2 BIRC5 BIRC6 BIVM BLCAP BLOC1S1 BLOC1S3 BLOC1S5
BLOC1S5-TXNDC5 BLTP3B BLVRB BMI1 BMP1 BMP2K BMPER BMPR1B BMS1 BOD1 BOD1L1 BOLA1 BOLA3 BORA BPHL BPI BPTF BRCA1 BRCA2 BRD2 BRD4 BRD8 BRD9 BRF1 BRF2
BRIP1 BRK1 BRPF1 BRSK2 BRWD1 BSCL2 BSG BSN BSPRY BTAF1 BTBD1 BTBD10 BTBD9 BTF3 BTF3L4 BTK BUB1B BUD13 BUD23 BUD31 BYSL BZW1 C10orf143 C10orf90 C11orf68
C11orf71 C11orf98 C12orf57 C15orf40 C15orf61 C17orf58 C17orf67 C17orf75 C18orf21 C19orf12 C19orf38 C19orf48P C19orf81 C1D C1orf122 C1orf159 C1orf21 C1orf35 C1orf53 C1QL3 C1QL4 C20orf203 C22orf39 C22orf46P C2orf42
C2orf68 C3orf38 C3orf49 C4orf33 C4orf36 C4orf46 C5AR1 C5orf15 C5orf24 C6orf52 C6orf89 C8orf44 C8orf76 C8orf88 CA11 CA8 CAAP1 CAB39 CAB39L CACNA1G CACNA2D4 CACNB4 CACYBP CADM1 CAGE1
CALB1 CALCOCO1 CALCOCO2 CALCRL CALM1 CALM2 CALM3 CALU CALY CAMK1G CAMK2B CAMK2D CAMTA2 CAND1 CANX CAPG CAPN12 CAPN15 CAPN2 CAPNS1 CAPRIN1 CAPS2 CAPZA1 CAPZA2 CAPZB
CARD10 CARD19 CARD9 CARHSP1 CARINH CARS2 CASC3 CASP2 CASP3 CASP9 CASZ1 CATSPERD CATSPERG CAV1 CBFA2T2 CBFB CBLL1 CBLN3 CBX3 CBX6 CBX7 CC2D1B CCAR2 CCBE1 CCDC106
CCDC107 CCDC122 CCDC124 CCDC137 CCDC152 CCDC157 CCDC159 CCDC163 CCDC174 CCDC18 CCDC192 CCDC194 CCDC22 CCDC24 CCDC28A CCDC28A-AS1 CCDC47 CCDC57 CCDC59 CCDC69 CCDC7 CCDC77 CCDC8 CCDC86 CCDC88A
CCDC88B CCDC88C CCDC91 CCDC97 CCL22 CCL27 CCL28 CCL3L1 CCL4 CCM2 CCN1 CCN2 CCNA2 CCNC CCND1 CCND3 CCNDBP1 CCNE1 CCNG1 CCNL1 CCNO CCNT1 CCNT2 CCNY CCT2
CCT3 CCT4 CCT6A CCT6B CCT7 CCT8 CCZ1 CCZ1B CD101 CD2BP2 CD320 CD36 CD46 CD5 CD55 CD58 CD74 CD8A CD99L2 CDAN1 CDC123 CDC14A CDC14B CDC16 CDC20
CDC25B CDC25C CDC27 CDC37L1 CDC42 CDC42BPA CDC42EP3 CDC42EP4 CDC42SE1 CDC5L CDC6 CDC73 CDCA8 CDHR2 CDIN1 CDIP1 CDK1 CDK11A CDK11B CDK12 CDK13 CDK17 CDK2 CDK4 CDK5RAP1
CDK6 CDK8 CDK9 CDKL1 CDKL3 CDKN1A CDKN2AIP CDKN2C CDR2 CDS2 CEACAM1 CELF1 CELF6 CEMP1 CENATAC CENPC CENPE CENPF CENPH CENPM CENPN CENPO CENPS CENPS-CORT CENPT
CENPU CEP120 CEP135 CEP162 CEP170 CEP19 CEP192 CEP20 CEP250 CEP290 CEP295 CEP55 CEP57L1 CEP63 CEP68 CEP76 CEP85 CEP89 CEP95 CERCAM CERT1 CES2 CETN3 CFAP210 CFAP298
CFAP298-TCP10L CFAP410 CFAP418 CFAP45 CFAP52 CFAP68 CFAP74 CFAP97 CFLAR CGAS CGGBP1 CGREF1 CHAMP1 CHCHD2 CHCHD3 CHCHD5 CHD1 CHD1L CHD2 CHD3 CHD8 CHD9 CHEK1 CHEK2 CHFR
CHID1 CHMP1A CHMP3 CHMP4B CHP1 CHST10 CHST11 CHST15 CHUK CHURC1 CHURC1-FNTB CIAO2A CIAO2B CIAO3 CIB2 CIC CILK1 CILP CIMIP5 CINP CIP2A CIPC CIRBP CISD2 CISD3
CITED2 CIZ1 CKAP2 CKAP4 CKAP5 CKLF CKLF-CMTM1 CLASP1 CLASP2 CLASRP CLBA1 CLCN7 CLDN1 CLDN16 CLDND2 CLHC1 CLINT1 CLIP2 CLK1 CLK3 CLMP CLN3 CLN8 CLNS1A CLOCK
CLPB CLPP CLPTM1 CLPTM1L CLTA CLUL1 CMC2 CMTR1 CMTR2 CNIH1 CNIH3 CNIH4 CNKSR3 CNN3 CNOT1 CNOT2 CNOT4 CNOT6 CNOT6L CNOT7 CNPPD1 CNPY3 CNRIP1 CNTD1 CNTRL
CNTROB COA3 COA5 COA6 COASY COCH COG4 COG5 COG7 COG8 COL13A1 COL1A1 COL27A1 COL2A1 COL6A1 COL6A2 COL9A2 COMMD1 COMMD10 COMMD2 COMMD6 COMT COMTD1 COP1 COPB1
COPB2 COPE COPG1 COPS2 COPS3 COPS4 COPS5 COPS6 COPS7A COPS7B COPS8 COPS9 COPZ1 COQ10A COQ3 COQ4 COQ5 COQ6 COQ8A COQ8B CORO1A CORO1C CORO7 CORO7-PAM16 COX10
COX15 COX16 COX19 COX20 COX4I1 COX5B COX7B COXFA4L2 CPEB3 CPLANE2 CPNE8 CPOX CPQ CPSF1 CPSF2 CPSF7 CPT2 CPTP CRABP2 CRBN CREB1 CREB5 CREBBP CREBL2 CREBZF
CREG2 CRELD1 CRELD2 CREM CRK CRKL CRLF1 CRLF3 CROT CRPPA CRTC3 CRY1 CRYBG3 CRYGS CRYZL1 CSE1L CSF3R CSHL1 CSK CSKMT CSMD1 CSNK1D CSNK1E CSPP1 CSRNP2
CSTF3 CSTPP1 CTBP1 CTCFL CTDNEP1 CTDP1 CTNNA1 CTNNB1 CTNNBIP1 CTPS1 CTPS2 CTSC CTSD CTSZ CTU1 CTU2 CUEDC2 CUL1 CUL4A CUL5 CUTC CWC15 CWC25 CWC27 CWF19L1
CXXC4 CYB561A3 CYB561D1 CYB5B CYB5D1 CYB5D2 CYB5R3 CYB5R4 CYB5R5 CYBA CYC1 CYP20A1 CYP2R1 CYP4V2 CYP4X1 CYP51A1 CZIB DACT1 DAD1 DALRD3 DAP DAPK1 DAXX DAZAP1 DBF4
DBNL DBR1 DCAF1 DCAF11 DCAF16 DCAF7 DCK DCLRE1B DCP1A DCP2 DCPH1 DCTD DCTN2 DCTN5 DCTPP1 DCUN1D1 DCUN1D4 DDB1 DDHD2 DDIT4 DDOST DDR1 DDRGK1 DDX1 DDX11
DDX18 DDX19A DDX19B DDX21 DDX23 DDX24 DDX31 DDX39A DDX39B DDX3X DDX41 DDX42 DDX49 DDX5 DDX50 DDX51 DDX54 DDX55 DDX56 DDX59 DDX6 DDX60L DEAF1 DECR1 DEDD
DEF6 DEF8 DEFB1 DEGS1 DELE1 DENND10 DENND1B DENND2A DENND4C DENND6A DENR DEPDC1 DEPDC1B DEPDC7 DEPP1 DERA DERL1 DERL2 DESI1 DGAT1 DGCR2 DGCR8 DGKA DGKE DGKG
DGKZ DGUOK DHDDS DHFR DHFR2 DHRS13 DHRS4L2 DHTKD1 DHX15 DHX16 DHX29 DHX30 DHX37 DHX38 DHX8 DHX9 DIAPH1 DIAPH3 DICER1 DIDO1 DIP2A DIS3L2 DISC1 DIXDC1 DLAT
DLC1 DLD DLG2 DLGAP4 DLL1 DLL3 DMAC2L DMAP1 DMGDH DMKN DMTF1 DMXL1 DMXL2 DNA2 DNAAF19 DNAAF5 DNAH14 DNAH2 DNAH7 DNAH8 DNAJA2 DNAJB1 DNAJB13 DNAJB4 DNAJB6
DNAJB9 DNAJC11 DNAJC14 DNAJC19 DNAJC2 DNAJC27 DNAJC3 DNAJC5 DNAJC7 DNAJC8 DNAJC9 DNLZ DNM1 DNPEP DNPH1 DNTTIP2 DOC2A DOCK8 DOK4 DOLK DONSON DOP1A DOP1B DOT1L DPCD
DPF1 DPF2 DPH5 DPH7 DPP3 DPP8 DPP9 DPY19L3 DPY19L4 DPYSL3 DR1 DRAM1 DRAP1 DRC4 DRC9 DRG1 DRG2 DST DSTYK DTD1 DTD2 DTHD1 DTNA DTWD1 DTYMK
DUS1L DUS2 DUS4L DUSP1 DUSP14 DUSP6 DVL1 DXO DYNC1I2 DYNC1LI1 DYNC2I2 DYNLRB1 DYNLT1 DYNLT2 DYNLT2B DYNLT5 DZANK1 DZIP1L DZIP3 E2F3 E2F4 E2F6 E2F7 E2F8 E4F1
EAF1 EAPP ECHDC1 ECHDC2 ECHDC3 ECI1 ECT2 EDARADD EDEM2 EDF1 EDRF1 EEA1 EEF1A1 EEF1AKMT3 EEF1D EEF1G EEF2 EEFSEC EFCAB13 EFCAB7 EFHB EFHD2 EFNA1 EFNA3 EFNA5
EFNB3 EFTUD2 EGFL7 EGLN2 EGR2 EHBP1 EHMT1 EIF1 EIF1AD EIF1B EIF2A EIF2AK1 EIF2AK2 EIF2AK3 EIF2B3 EIF2B5 EIF2D EIF3A EIF3B EIF3D EIF3E EIF3F EIF3H EIF3I EIF3J
EIF3L EIF4A2 EIF4A3 EIF4E EIF4E2 EIF4EBP2 EIF4ENIF1 EIF4H EIF5 EIF5A EIPR1 ELAC1 ELAC2 ELAPOR2 ELAVL2 ELF2 ELFN2 ELL3 ELMOD3 ELOA ELOVL1 ELOVL6 ELOVL7 ELP1 ELP2
ELP3 ELP4 ELP5 EMC1 EMC3 EMC4 EMC6 EMC8 EMD EME1 EME2 EML2 EMX2 ENAH ENC1 ENDOG ENDOV ENO1 ENOPH1 ENOSF1 ENOX2 ENPP3 ENTREP3 ENY2 EOGT
EOLA2 EP300 EP400 EP400P1 EPB41 EPB41L4A EPB41L4B EPC1 EPG5 EPHA2 EPHA5 EPHA7 EPM2AIP1 EPN3 EPSTI1 ERAL1 ERAP1 ERBB4 ERBIN ERC1 ERCC1 ERCC3 ERCC4 ERCC5 ERCC6
ERCC6L2 ERCC8 ERGIC2 ERGIC3 ERI1 ERICH1 ERLIN2 ERMARD ERP29 ERP44 ERRFI1 ERV3-1 ESCO1 ESCO2 ESD ESF1 ESRRA ETFA ETFDH ETS2 ETV2 ETV3 ETV4 EVI5 EVL
EXD1 EXD2 EXD3 EXO1 EXOC2 EXOC4 EXOC5 EXOC7 EXOG EXOSC1 EXOSC10 EXOSC2 EXOSC3 EXOSC6 EXOSC7 EXOSC9 EXTL3 EZR F12 F2RL1 F3 FAABTP FAAP100 FAAP24 FADD
FADS2 FAF1 FAHD1 FAHD2A FAIM FAM107B FAM110A FAM110C FAM111A FAM117A FAM117B FAM120A FAM120AOS FAM120B FAM124A FAM131C FAM133B FAM135A FAM13B FAM161B FAM162A FAM168A FAM174A FAM174C FAM184A
FAM187A FAM193A FAM199X FAM222B FAM227B FAM228B FAM241B FAM24B FAM3C FAM53A FAM53C FAM76A FAN1 FANCC FANCD2 FANCE FANCG FANCL FARS2 FARSA FASTK FASTKD2 FASTKD3 FASTKD5 FAT3
FAXDC2 FBF1 FBH1 FBN2 FBRS FBXL12 FBXL13 FBXL17 FBXL19 FBXL3 FBXL4 FBXL5 FBXL6 FBXL8 FBXL9P FBXO16 FBXO22 FBXO27 FBXO28 FBXO30 FBXO31 FBXO34 FBXO38 FBXO4 FBXO41
FBXO42 FBXO45 FBXO48 FBXO5 FBXO6 FBXO7 FBXW2 FBXW4 FBXW8 FCER2 FCHSD2 FDFT1 FDXACB1 FDXR FEM1A FEM1C FEN1 FEZF1 FFAR2 FGFR1 FGR FH FHAD1 FHIP1A FHIP2A
FHL1 FIBCD1 FIBP FKBPL FLAD1 FLNA FLRT3 FMC1 FMNL3 FMO5 FMR1NB FN3K FNBP4 FNDC11 FNDC3B FNIP1 FNTA FOSL1 FOSL2 FOXB1 FOXJ3 FOXK2 FOXM1 FOXN2 FOXN3
FOXO3 FOXO4 FOXP2 FPGS FRA10AC1 FRAS1 FRG1 FRMD4A FRMD4B FRMD5 FRMD8 FRS2 FRS3 FRYL FSAF1 FSCN1 FSIP1 FST FTCD FTH1 FUBP3 FUT1 FUT4 FUT6 FXR1
FYN FYTTD1 G0S2 G2E3 G3BP1 G6PC3 G6PD GAB2 GABARAP GABARAPL2 GABBR1 GABPA GABPB1 GABPB2 GADD45A GADD45B GADD45GIP1 GALC GALK2 GALNT10 GALNT11 GALNT12 GAPDH GAPVD1 GART
GAS2 GATA6 GATAD1 GATAD2A GATAD2B GATB GATC GATM GBA1 GCA GCDH GCFC2 GCLC GCN1 GCNT2 GDF15 GDF3 GDF5 GDF9 GDI2 GDPD1 GEMIN7 GEMIN8 GET3 GFER
GFI1B GFM2 GFOD1 GFRA3 GFUS GGA1 GGA3 GGACT GGNBP2 GGT1 GH1 GHDC GHITM GID4 GID8 GIGYF2 GIN1 GINS1 GIPC1 GIT1 GK5 GLB1L GLCE GLE1 GLG1
GLI1 GLI2 GLI3 GLIS3 GLUD1 GLUL GLYR1 GMCL1 GMDS GMNN GNA15 GNAI2 GNAL GNB1 GNB1L GNB2 GNL1 GNL3 GNPAT GNPDA1 GNPNAT1 GOLGA1 GOLGA2 GOLGA3 GOLGA4
GOLGA8B GOLGB1 GOLM1 GOLM2 GOLPH3 GON4L GON7 GOPC GORAB GORASP2 GOSR1 GOSR2 GOT2 GP6 GPALPP1 GPAM GPATCH2L GPATCH3 GPATCH8 GPBP1L1 GPC6 GPHA2 GPKOW GPN2 GPR137
GPR161 GPR17 GPR176 GPR3 GPR55 GPRASP3 GPRC5A GPRC5C GPS2 GRAMD1A GRB10 GRB2 GREB1 GREM2 GRHPR GRIK3 GRIN2A GRIN3B GRK4 GRK6 GRPEL2 GRSF1 GSE1 GSK3A GSPT1
GSR GSTCD GSTK1 GSTP1 GTF2H2C GTF2H4 GTF2H5 GTF2I GTF3C2 GTF3C3 GTF3C5 GTF3C6 GTPBP10 GTPBP3 GTSE1 GUCD1 GUK1 GUSB GXYLT1 H1-0 H1-10 H1-2 H1-4 H2AC11 H2AC12
H2AC20 H2AC21 H2AC4 H2AX H2AZ1 H2AZ2 H2BC11 H2BC12 H2BC14 H2BC17 H2BC21 H2BC26 H2BC4 H3-3A H3C1 H4C1 H6PD HACD1 HACD2 HACD3 HADHA HAGH HAPLN2 HAPSTR1 HARS1
HARS2 HAS2 HASPIN HAT1 HAUS1 HAUS4 HAUS7 HBP1 HCRTR1 HDAC4 HDAC6 HDDC3 HDGF HDHD5 HDIP1 HDLBP HEATR4 HEBP2 HECTD1 HECTD4 HELQ HELZ HEMK1 HEMK2 HERC3
HERC5 HERPUD2 HES1 HES4 HEXA HEXD HEXIM2 HEY1 HFM1 HGH1 HHEX HIBADH HINT1 HINT3 HIPK3 HIRA HIRIP3 HIVEP1 HJV HLA-DMA HLTF HM13 HMCES HMCN1 HMG20B
HMGA1 HMGA2 HMGB1 HMGB2 HMGCS1 HMGN1 HMGN2 HMGN3 HMGXB3 HMGXB4 HMOX2 HMSD HMX3 HNRNPA0 HNRNPA2B1 HNRNPA3 HNRNPAB HNRNPC HNRNPD HNRNPDL HNRNPF HNRNPH1 HNRNPR HNRNPU HNRNPUL1
HOMER1 HOMER2 HOOK1 HOOK2 HOXA11 HOXA3 HOXA9 HOXB3 HOXB5 HOXC5 HOXD11 HPCAL1 HPS4 HPS6 HRK HROB HS6ST3 HSBP1 HSCB HSD11B1L HSD17B12 HSF2 HSF2BP HSF4 HSP90AA1
HSPA12A HSPA1A HSPA1B HSPA1L HSPA5 HSPA8 HSPA9 HSPG2 HTR3A HTR5A HTRA2 HUS1 HUWE1 HYCC2 IARS1 IBA57 IBTK ICA1L ICAM2 ICE2 ID2 IDE IDH1 IDH3B IDUA
IER2 IER3 IER3IP1 IFI27L1 IFIH1 IFNAR1 IFT25 IFT38 IFT56 IFT57 IFT74 IFT80 IFTAP IGF1R IGF2BP2 IGF2BP3 IGFBP3 IGFBP7 IGHMBP2 IGLV4-69 IKBKB IKBKG IKZF3 IKZF5 IL13RA1
IL18R1 IL20RA IL23A IL23R IL5 IL5RA IL6ST ILK ILKAP IMMP1L IMMP2L IMP4 IMPA2 IMPG1 ING1 ING2 INHA INKA1 INKA2 INO80B INO80B-WBP1 INO80C INO80E INPP4A INPP5A
INPPL1 INSIG1 INSR INTS1 INTS10 INTS12 INTS14 INTS15 INTS2 INTS5 INTS6 INTS6L INTS8 IPO11 IPO13 IPO4 IPPK IQANK1 IQCH IQCK IQGAP2 IQSEC1 IRAG2 IRAK1BP1 IRAK3
IRF2BP1 IRGQ ISCA1 ISG15 ISG20 ISLR ISLR2 IST1 ISY1 ITCH ITFG2 ITGA2B ITGA7 ITGA9 ITGAE ITGAM ITGB3BP ITGB5 ITPK1 ITPKA ITPKC ITPRIP ITSN1 JADE1 JADE2
JAK1 JAK3 JDP2 JMJD1C JMJD4 JMJD8 JMY JOSD1 JOSD2 JPH2 JPT2 JRK JSRP1 JUNB KANK2 KANSL1 KANSL2 KAT14 KAT5 KAT6A KAT6B KAT7 KAT8 KATNBL1 KBTBD3
KBTBD4 KBTBD6 KBTBD7 KCMF1 KCNC3 KCNH1 KCNIP2 KCNJ5-AS1 KCNK1 KCNK5 KCNN1 KCP KCTD15 KCTD20 KCTD3 KCTD5 KCTD7 KDELR1 KDELR2 KDM1A KDM2A KDM2B KDM3A KDM3B KDM4A
KDM4B KDM4D KDM5A KDM5C KDSR KEAP1 KHDC4 KHDRBS1 KHNYN KHSRP KIAA0319 KIAA0513 KIAA0586 KIAA0753 KIAA1143 KIAA1191 KIAA1328 KIAA1586 KIAA1671 KIF11 KIF13A KIF15 KIF18A KIF18B KIF1B
KIF20A KIF21A KIF2A KIF3B KIF4A KIF5B KIFBP KIFC1 KIN KLC1 KLC2 KLF6 KLF9 KLHDC9 KLHL11 KLHL20 KLHL21 KLHL27 KLHL41 KLHL42 KLHL7 KLK2 KLLN KLRG1 KMT2A
KMT2B KMT2C KMT2E KNOP1 KNSTRN KNTC1 KPNA1 KPNA2 KPNA3 KPNA6 KRABD2 KRABD4 KREMEN2 KRIT1 KRR1 KRT19 KRTAP10-2 KSR1 KSR2 KXD1 L2HGDH L3MBTL1 L3MBTL3 LACC1 LACTB2
LAG3 LAGE3 LAMP1 LAMTOR1 LAMTOR5 LANCL1 LANCL2 LAPTM4A LARGE1 LARP1 LARP1B LARP4 LARS1 LARS2 LAS1L LATS1 LATS2 LCK LCMT1 LCORL LDAH LDB1 LDB3 LDHA LDHB
LDLRAP1 LEF1 LEMD3 LETM1 LETM2 LGALS1 LGALS3BP LGALS8 LGMN LHX9 LIAS LIG4 LIMA1 LIMD1 LIMK1 LIMK2 LIMS1 LIN54 LIN7C LINS1 LIPH LIPT2 LLGL2 LLPH LMAN2
LMBRD2 LMF1 LMNA LMNTD1 LMNTD2 LMTK3 LNP1 LNPEP LNPK LOC100505841 LOC400499 LONP1 LPCAT1 LPGAT1 LPIN2 LRATD2 LRCH1 LRCH3 LRFN2 LRIG1 LRIG3 LRP10 LRP12 LRP2 LRP3
LRP6 LRPAP1 LRRC14 LRRC17 LRRC2 LRRC32 LRRC40 LRRC41 LRRC42 LRRC49 LRRC58 LRRC59 LRRC71 LRRC75A LRRC75B LRRC8C LRRC9 LRRK1 LRSAM1 LRTOMT LRWD1 LSG1 LSM14A LSM2 LSM5
LSM8 LSR LTA4H LTAP1 LTBP1 LTBP4 LTBR LTV1 LUC7L LUC7L2 LUC7L3 LY6G5C LYL1 LYN LYPD6 LYPD6B LYPLA2 LYPLAL1 LYRM4 LYRM7 LYRM9 LYSMD1 LYSMD3 LYVE1 LZIC
LZTR1 LZTS2 LZTS3 M6PR MACROD1 MACROH2A1 MAD1L1 MAD2L1BP MAEA MAF1 MAFF MAGI1 MAGI2 MAGOH MAGOHB MAIP1 MAK16 MALSU1 MALT1 MAML2 MAML3 MAN2A1 MAN2B1 MANBAL MAP1LC3B
MAP2K1 MAP2K6 MAP3K10 MAP3K13 MAP3K20 MAP3K3 MAP3K5 MAP3K7 MAP4K4 MAP4K5 MAPDA MAPK13 MAPK14 MAPK1IP1L MAPK4 MAPKAP1 MAPKAPK5 MAPKBP1 MAPRE2 MARCHF2 MARCHF6 MARCHF7 MARCHF8 MARCHF9 MARCKS
MARF1 MARK4 MARS2 MASP1 MASP2 MAST2 MAST4 MASTL MAT1A MAT2A MAT2B MATN1 MATR3 MAU2 MAX MAZ MBD3 MBD3L1 MBD5 MBLAC1 MBLAC2 MBOAT1 MBP MBTD1 MBTPS1
MC1R MCC MCCC2 MCL1 MCM2 MCM3 MCM4 MCMBP MCRIP1 MCRIP2 MCRS1 MCU MDC1 MDGA1 MDH1B MDH2 MDM2 MDM4 ME2 MEAF6 MECOM MED1 MED11 MED13 MED15
MED16 MED17 MED18 MED20 MED21 MED22 MED23 MED26 MED27 MED4 MEF2A MEF2D MEIG1 MEIOB MEIS2 MEIS3 MELK MEN1 MEPCE MESP1 MEST MET METAP1 METAP1D METTL1
METTL15 METTL16 METTL17 METTL25 METTL2A METTL2B METTL3 METTL4 METTL6 METTL8 METTL9 MEX3C MFF MFN1 MFN2 MFSD1 MFSD11 MFSD8 MGAT2 MGME1 MGRN1 MGST2 MIA3 MIB1 MIB2
MICB MICOS13 MICU2 MID2 MIDEAS MIDN MIEF1 MIER1 MIF4GD MIIP MINDY1 MINPP1 MIOS MIS12 MIS18BP1 MISO1 MITD1 MIX23 MKI67 MKLN1 MKNK2 MKRN3 MLEC MLH1 MLLT10
MLLT3 MLST8 MLX MLXIPL MMAB MMACHC MMEL1 MMS22L MN1 MNAT1 MND1 MNS1 MOB1A MOB1B MOB3A MORF4L1 MORN3 MORN4 MPC1 MPC2 MPHOSPH9 MPLKIP MPND MPP7 MPPE1
MPRIP MPZL3 MRE11 MRFAP1 MRFAP1L1 MRM2 MRM3 MRNIP MRPL12 MRPL14 MRPL16 MRPL18 MRPL20 MRPL21 MRPL22 MRPL27 MRPL3 MRPL30 MRPL33 MRPL34 MRPL36 MRPL37 MRPL38 MRPL39 MRPL4
MRPL40 MRPL43 MRPL44 MRPL46 MRPL48 MRPL51 MRPL53 MRPL54 MRPL57 MRPL58 MRPL9 MRPS10 MRPS11 MRPS12 MRPS15 MRPS16 MRPS17 MRPS18B MRPS18C MRPS2 MRPS21 MRPS23 MRPS33 MRPS34 MRPS35
MRPS5 MRPS7 MRS2 MRTFA MRTO4 MSANTD2 MSH3 MSH6 MSL1 MSL2 MST1 MST1R MSTO1 MSX1 MT-ATP6 MT-CO3 MT-CYB MT-ND2 MTAP MTCH1 MTDH MTERF1 MTERF2 MTERF3 MTERF4
MTF2 MTFMT MTG1 MTHFD2L MTIF2 MTMR1 MTMR10 MTMR12 MTMR4 MTMR9 MTO1 MTR MTRES1 MTREX MTRF1L MTRFR MTRR MTTP MTUS1 MTX2 MUC1 MUTYH MVD MVK MX1
MXD1 MXD4 MXI1 MYADM MYBBP1A MYCBP2 MYEF2 MYL12B MYL6 MYL6B MYLIP MYO10 MYO18A MYO19 MYOM2 MYSM1 MZT1 MZT2B N4BP2L2 NAA15 NAA38 NAALADL2 NAB1 NABP2 NACC2
NAE1 NAGLU NAIF1 NANOS1 NANP NAP1L1 NAPEPLD NAPG NARF NARS1 NAV2 NAXD NAXE NBEA NBL1 NBPF11 NBPF19 NBR1 NCAM1 NCAPD2 NCAPG NCAPG2 NCAPH NCBP1 NCK1
